Organism: Homo sapiens
Source: miEAA, miRTarBase mature

microRNAs (13):
hsa-miR-18a-5p, hsa-miR-100-5p, hsa-miR-197-3p, hsa-miR-1229-3p, hsa-miR-615-3p, hsa-miR-744-5p, hsa-miR-1303, hsa-miR-331-3p, hsa-miR-93-5p, hsa-miR-25-3p, hsa-miR-92a-3p, hsa-miR-320a-3p, hsa-miR-940

microRNA set: RPL7A
